# regulation of mitochondrion organization

Organism: Xenopus laevis
Source: Gene Ontology annotations
Aspect: biological process
Evidence codes: IEA electronic annotation; ISS sequence or structural similarity

Any process that modulates the frequency, rate or extent of a process involved in the formation, arrangement of constituent parts, or disassembly of a mitochondrion.

Genes annotated directly (3):
- atp13a2.L (ATPase cation transporting 13A2 L homeolog): acts upstream of or within, IEA
- sirt7.L (sirtuin 7 L homeolog): acts upstream of or within, IEA
- slc30a9.S (solute carrier family 30 (zinc transporter), member 9 S homeolog): acts upstream of or within, ISS

Further genes annotated to more specific terms (16):
- ralbp1.S (ralA binding protein 1 S homeolog)
- yme1l1.L (YME1 like 1 ATPase L homeolog)
- slc35f6.S (solute carrier family 35 member F6 S homeolog)
- mff.L (mitochondrial fission factor L homeolog)
- XB22065716.L (uncharacterized XB22065716 L homeolog)
- myo19.S (myosin XIX S homeolog)
- tmem135.L (transmembrane protein 135 L homeolog)
- akt1.S (AKT serine/threonine kinase 1 S homeolog)
- marchf5.L (membrane associated ring-CH-type finger 5 L homeolog)
- yme1l1.S (YME1 like 1 ATPase S homeolog)
- mff.S (mitochondrial fission factor S homeolog)
- mief2.S (mitochondrial elongation factor 2 S homeolog)
- slc35f6.L (solute carrier family 35 member F6 L homeolog)
- ssbp1.L (single-stranded DNA binding protein 1, mitochondrial L homeolog)
- ssbp1.S (single-stranded DNA binding protein 1, mitochondrial S homeolog)
- micu1.S (mitochondrial calcium uptake 1 S homeolog)

Identifier: GO:0010821
Synonyms: regulation of mitochondrion organisation
Parent terms: is a regulation of organelle organization
Regulates: regulates mitochondrion organization
Child terms with annotated genes: regulation of mitochondrial fusion (2); regulation of mitochondrial fission (7); regulation of release of cytochrome c from mitochondria (2); regulation of mitochondrial outer membrane permeabilization involved in apoptotic signaling pathway (2); positive regulation of mitochondrial DNA metabolic process (2); regulation of cristae formation (1)
